Organism: Rattus norvegicus
Source: Rat Genome Database disease ontology annotations
Evidence codes: ISO sequence orthology

Genes annotated directly (1):
- Tpm2 (tropomyosin 2): ISO from CTD; ISO from OMIM; ISO from ClinVar PMID:11738357

Disease: congenital myopathy 23
A congenital myopathy that has material basis in heterozygous mutation in the TPM2 gene on chromosome 9p13.
Identifier: DOID:0110932
Synonyms: CAP myopathy, TPM2-related; CMYO23; NEM4; nemaline myopathy 4; nemaline myopathy 4, autosomal dominant; nemaline myopathy caused by mutation in the tropomyosin 2 gene
Parent terms: is a autosomal dominant disease; is a congenital myopathy
